microRNA set: high-density lipoprotein particle binding (GO:0008035)
Species: Homo sapiens
Database: miEAA, GO Annotations indirect mature

microRNAs (43):
- hsa-miR-4435
- hsa-miR-335-5p
- hsa-miR-5003-3p
- hsa-miR-588
- hsa-miR-34a-5p
- hsa-miR-4513
- hsa-miR-4302
- hsa-miR-6513-3p
- hsa-miR-5694
- hsa-miR-498-5p
- hsa-miR-744-5p
- hsa-miR-383-5p
- hsa-miR-16-5p
- hsa-miR-197-3p
- hsa-miR-6516-3p
- hsa-miR-3167
- hsa-miR-876-5p
- hsa-miR-26b-5p
- hsa-miR-1297
- hsa-miR-4701-5p
- hsa-miR-4755-3p
- hsa-miR-214-3p
- hsa-miR-335-3p
- hsa-miR-6733-3p
- hsa-miR-1-3p
- hsa-miR-3118
- hsa-miR-221-3p
- hsa-miR-5094
- hsa-miR-324-5p
- hsa-miR-4465
- hsa-miR-331-3p
- hsa-miR-134-5p
- hsa-miR-548s
- hsa-miR-7977
- hsa-miR-4439
- hsa-miR-6857-3p
- hsa-miR-6855-3p
- hsa-miR-24-3p
- hsa-miR-3187-3p
- hsa-miR-4284
- hsa-miR-26a-5p
- hsa-miR-125b-5p
- hsa-miR-3136-5p
